Acrodysostosis
Homo sapiens, Enrichr library Rare Diseases AutoRIF Gene Lists

Set type: genes associated with a disease
Resource: https://amp.pharm.mssm.edu/geneshot/

Genes (23):
GPI, PDE3A, MDGA2, PRKAR1A, CSMD3, SRD5A2, RACK1, VDR, ADO, PDE4B, ACE, PTHLH, PDE4A, GHRH, PTH, PTH1R, PCNA, PDE4D, GNAS, HP, PRKACA, TRPS1, OSCAR
